Organism: Rattus norvegicus
Source: Gene Ontology annotations
Aspect: molecular function
Evidence codes: IEA electronic annotation; ISO sequence orthology

Genes annotated directly (1):
- Baz1b (bromodomain adjacent to zinc finger domain, 1B): enables, IEA; ISO

GO term: histone H2AXY142 kinase activity
Catalysis of the reaction: histone H2AX-tyrosine (position 142) + ATP = (histone H2AX-phosphotyrosine (position 142) + ADP. This reaction is the addition of a phosphate group to the serine residue at position 142 of histone variant H2AX.
Identifier: GO:0140801
Synonyms: gamma-H2AX-S142 kinase activity; histone H2AX-Y142 kinase activity; histone kinase activity (H2AX-Y142 specific)
Parent terms: is a protein tyrosine kinase activity; is a histone H2AX kinase activity
